Compounds and their targets, Probes & Drugs
Organism: Homo sapiens

PD081636: LCK (biochemical pActivity 6.9); ITK (biochemical pActivity 8.4); AURKB (biochemical pActivity 6.3)
PD180889: LCK (biochemical pActivity 7.05)
KB SRC 4: LCK (biochemical pActivity 7.07); FGR (biochemical pActivity 6.62); YES1 (biochemical pActivity 6.14)
PD005372: LCK (biochemical pActivity 7.09); TNK2 (biochemical pActivity 6.74); KDR (biochemical pActivity 5.58)
HPK1-IN-2: LCK (biochemical pActivity 7.3)
A-641359: LCK (biochemical pActivity 7.34)
PD005211: LCK (biochemical pActivity 7.7); SRC (biochemical pActivity 7.89)
PD242426: LCK (biochemical pActivity 8.4)
LCK Inhibitor II: LCK (biochemical pActivity 8.52)
PD217811: LCK (biochemical pActivity 9.3)
PD083127: LCK (biochemical pActivity 9.3); MAPK14 (biochemical pActivity 7.12); KDR (biochemical pActivity 6.51)
PD082016: LCK (cellular pActivity 5.0); EGFR (biochemical pActivity 8.01; cellular pActivity 7.85)
TAK-020: LCK (inhibitor; biochemical pActivity 6.0); SRC (inhibitor; biochemical pActivity 6.2); BTK (inhibitor; covalent; biochemical pActivity 8.7; cellular pActivity 8.9)
PMID21855335C19a: LCK (inhibitor; biochemical pActivity 6.74); AURKB (biochemical pActivity 5.65); PTK6 (inhibitor; biochemical pActivity 8.7; cellular pActivity 8.3)
BGB 15025: LCP2 (biochemical pActivity 6.81); MAP4K1 (biochemical pActivity 7.19)
L-Isofagomine: LCT (biochemical pActivity 4.7); GBA1 (biochemical pActivity 5.06); SIS (biochemical pActivity 4.47)
HYACINTHACINE B3: LCT (biochemical pActivity 4.75)
PD180169: LCT (biochemical pActivity 5.4); GLB1 (biochemical pActivity 5.36); TREH (biochemical pActivity 5.3)
Disinapoyl sucrose: LDHA (biochemical pActivity 4.04)
NHI 2: LDHA (biochemical pActivity 4.9)
PD007331: LDHA (biochemical pActivity 5.0; cellular pActivity 3.35); LDHB (biochemical pActivity 4.99; cellular pActivity 5.11)
LDHA Inhibitor FX11: LDHA (biochemical pActivity 5.1); LDHB (biochemical pActivity 6.0)
AZ-33: LDHA (biochemical pActivity 5.93; cellular pActivity 6.66); LDHB (biochemical pActivity 5.04)
LDHA-IN-7: LDHA (biochemical pActivity 7.14); LDHB (biochemical pActivity 5.92)
(S)-GNE-140: LDHA (biochemical pActivity 7.26); LDHB (biochemical pActivity 6.85)
GNE-140 (racemate): LDHA (biochemical pActivity 8.3)
GSK2837808A: LDHA (biochemical pActivity 8.46); LDHB (biochemical pActivity 6.66); HEL-S-133P (cellular pActivity 4.87)
NCATS-SM1441: LDHA (biochemical pActivity 8.52; cellular pActivity 6.43); LDHB (biochemical pActivity 8.3)
NCI-006: LDHA (biochemical pActivity 8.71; cellular pActivity 6.39)
CARBOXYNAPHTHOL: LDHA (cellular pActivity 3.19)
RS6212: LDHA (cellular pActivity 7.92)
MS6105: LDHA (degrader; cellular pActivity 7.42); LDHB (degrader; cellular pActivity 7.13)
PD008365: LDHB (biochemical pActivity 4.14)
PD008544: LDHB (biochemical pActivity 4.27); LDHA (biochemical pActivity 4.27)
(R)-GNE-140: LDHB (biochemical pActivity 7.33); HEL-S-133P (cellular pActivity 5.95); LDHA (biochemical pActivity 8.05; cellular pActivity 6.17)
(R)-GNE-140: LDHB (biochemical pActivity 7.52); LDHA (biochemical pActivity 8.05)
PCSK9-IN-13: LDLR (biochemical pActivity 6.27); PCSK9 (biochemical pActivity 6.27)
PD193413: LDTB (inhibitor; covalent)
PD193534: LDTB (inhibitor; covalent)
PD194745: LDTB (inhibitor; covalent)
